Organism: Homo sapiens
Source: miEAA, miRTarBase mature

microRNAs (70):
- hsa-miR-6742-3p
- hsa-miR-3121-5p
- hsa-miR-548ae-5p
- hsa-miR-6829-3p
- hsa-miR-6783-3p
- hsa-miR-548av-5p
- hsa-miR-6736-3p
- hsa-miR-548ap-5p
- hsa-miR-548y
- hsa-miR-5692c
- hsa-miR-4752
- hsa-miR-6833-5p
- hsa-miR-23b-5p
- hsa-miR-369-3p
- hsa-miR-3190-3p
- hsa-miR-4772-3p
- hsa-miR-4695-3p
- hsa-miR-498-5p
- hsa-miR-6890-3p
- hsa-miR-548w
- hsa-miR-548ad-5p
- hsa-miR-23a-5p
- hsa-miR-6077
- hsa-miR-548d-5p
- hsa-miR-548h-5p
- hsa-miR-374b-5p
- hsa-miR-548ak
- hsa-miR-135b-3p
- hsa-miR-7-5p
- hsa-miR-548bb-5p
- hsa-miR-4802-3p
- hsa-miR-548ay-5p
- hsa-miR-7156-3p
- hsa-miR-548a-5p
- hsa-miR-633
- hsa-miR-548l
- hsa-miR-548am-5p
- hsa-miR-548as-5p
- hsa-miR-644a
- hsa-miR-548b-5p
- hsa-miR-548j-5p
- hsa-miR-6717-5p
- hsa-miR-939-3p
- hsa-miR-1281
- hsa-miR-548o-5p
- hsa-miR-548au-5p
- hsa-miR-548aq-5p
- hsa-miR-1343-3p
- hsa-miR-548k
- hsa-miR-548ar-5p
- hsa-miR-145-3p
- hsa-miR-548ab
- hsa-miR-548i
- hsa-miR-8054
- hsa-miR-660-3p
- hsa-miR-8053
- hsa-miR-1206
- hsa-miR-4302
- hsa-miR-559
- hsa-miR-6852-5p
- hsa-miR-3674
- hsa-miR-670-3p
- hsa-miR-374a-5p
- hsa-miR-4289
- hsa-miR-548c-5p
- hsa-miR-5692b
- hsa-miR-7845-5p
- hsa-miR-4485-5p
- hsa-miR-6791-3p
- hsa-miR-6516-3p

microRNA set: ANGPTL3
